developmental delay with variable intellectual disability and dysmorphic facies
Homo sapiens, GenCC gene-disease validity submissions

Identifier: MONDO:0859306

Genes (1):
- JARID2 (jumonji and AT-rich interaction domain containing 2): definitive (autosomal dominant, ClinGen) PMID:33077894 PMID:35533077; strong (autosomal dominant, Labcorp Genetics (formerly Invitae)) PMID:23294540 PMID:27620904; strong (autosomal dominant, G2P) PMID:33077894 PMID:35533077; strong (autosomal dominant, PanelApp Australia) PMID:23294540 PMID:33077894
